histone H4K20 trimethyltransferase activity
Macaca mulatta, Gene Ontology annotations

Catalysis of the reaction: L-lysyl(20)-[histone H4] + 3 S-adenosyl-L-methionine = 3 H+ + N(6),N(6),N(6)-trimethyl-L-lysyl(20)-[histone H4] + 3 S-adenosyl-L-homocysteine. This reaction is the addition of three methyl groups to the lysine residue at position 20 of the histone H4 protein, producing histone H4K20me3.

Identifier: GO:0140943
Synonyms: histone H4K20 trimethylase activity; histone H4K20 trimethylation; histone lysine N-trimethyltransferase activity (H4-K20 specific)
Parent terms: is a histone H4K20 methyltransferase activity
Aspect: molecular function
Evidence codes: IEA electronic annotation

Genes annotated directly (1):
- SMYD5 (SMYD family member 5): enables, IEA
